phosphoglycerate kinase 1 deficiency
Mus musculus, Alliance of Genome Resources disease annotations

A glucose metabolism disease characterized by impaired ability to break down glucose resulting in the variable presentation of hemolytic anemia, myopathy, and neurologic anomalies that has material basis in hemizygous or homozygous mutation in the PGK1 gene on chromosome Xq21.1.

Identifier: DOID:0111933
Synonyms: glycogenosis due to phosphoglycerate kinase 1 deficiency; glycogen storage disease due to phosphoglycerate kinase 1 deficiency; GSD due to phosphoglycerate kinase 1 deficiency; PGK1 deficiency; PGK deficiency; phosphoglycerate kinase 1 deficiency with levo-dopa-responsive parkinsonism
Parent terms: is a X-linked recessive disease; is a glucose metabolism disease
Evidence codes: IEA electronic annotation

Associated genes (1):
- Pgk1 (phosphoglycerate kinase 1): implicated via orthology, IEA based on PGK1 (Hsa)
